Organism: Caenorhabditis elegans
Source: WormBase phenotype annotations

Genes whose perturbation gives this phenotype (7):
- egl-15 (Myoblast growth factor receptor egl-15;receptor protein-tyrosine kinase): (allele) WB:WBVar00089531; (allele) WB:WBVar00090177; (allele) WB:WBVar00317404; 1 more
- egl-24: (allele) WB:WBVar00089603
- egl-31: (allele) WB:WBVar00089519
- mig-12: (allele) WB:WBVar00090239
- paqr-2 (Adiponectin receptor protein): (allele) WB:WBVar00089604
- ser-5 (G-protein coupled receptors family 1 profile domain-containing protein): (allele) WBPaper00045372
- T19A6.1 (PQ-loop repeat-containing protein 1): (allele) WBPaper00045372

Further genes annotated to more specific terms (65):
egl-26 egl-2 nmgp-1 exp-3 unc-54 egl-37 egl-27 egl-20 egl-34 ser-3 K06C4.20 tax-6 sdc-1 srf-8 egl-21 unc-53 nhr-76 unc-58 srf-4 C05D2.11 lin-7 egl-9 mod-1 egl-36 egl-4
gon-14 sem-3 egl-11 exp-2 unc-85 dop-5 ser-6 unc-93 acy-1 egl-14 cnp-3 unc-43 sup-9 egl-28 mpz-1 egl-19 lin-29 egl-8 egl-23 ser-7 ser-1 egl-32 scpl-1 egl-30 egl-6
atgl-1 egl-33 kcc-2 cnb-1 egl-17 daf-4 egl-13 unc-103 sup-10 ser-4 unc-59 egl-38 srf-9 egl-12 her-1

Phenotype: serotonin resistant
Animals fail to respond to the concentration of serotonin that elicits a response in control animals. Alternatively, animals require increased concentration or longer exposure to this compound to elicit the response compared to control animals.
Identifier: WBPhenotype:0000024
Parent terms: is a drug resistant; is a chemical resistant
Child terms with annotated genes: serotonin induced pumping variant (7); egg laying serotonin resistant (57); male tail curling serotonin resistant (3); locomotion rate serotonin resistant (4); serotonin induced fat reduction variant (4)
